GO term: serine import across plasma membrane
Species: Rattus norvegicus
Database: Gene Ontology annotations
Description: The directed movement of serine from outside of a cell, across the plasma membrane and into the cytosol.
Identifier: GO:0098718
Synonyms: serine import into cell
Parent terms: is a serine transport; is a amino acid import across plasma membrane; is a carboxylic acid transmembrane transport
Child terms with annotated genes: L-serine import across plasma membrane (3)
Aspect: biological process
Evidence codes: ISO sequence orthology

Genes annotated directly (1):
- Slc1a4 (solute carrier family 1 member 4): acts upstream of or within, ISO

Further genes annotated to more specific terms (2):
- Slc38a2 (solute carrier family 38, member 2)
- Slc38a5 (solute carrier family 38, member 5)
